Organism: Mus musculus
Source: Enrichr library MGI Mammalian Phenotype Level 4 2024
Set type: genes associated with a phenotype
Resource: http://www.informatics.jax.org/

Genes (10):
Nfatc1, Csde1, Vcan, Pdpn, Tbx2, Erbb4, Cited2, Adam19, Erbb2, Snai2

Set: Decreased Atrioventricular Cushion Size MP:0000301
